Organism: Drosophila melanogaster
Source: FlyEnrichr library GO Biological Process 2018
Set type: genes annotated to a Gene Ontology biological process

Genes (21):
pyd mbo form3 gammaCOP esg ed heca dysf ttk shg caps foi Sec5 dpp stac dnd trn shot wg ago arm

Set: branch fusion, open tracheal system (GO:0035147)
